Organism: Homo sapiens
Source: Enrichr library Rummagene signatures
Set type: gene sets mined from supplementary tables of open-access papers
Resource: https://rummagene.com/

Labelled down (53):
AAAS, BUD13, CBX3, CCN1, CLK2, DDX21, DDX23, DDX27, DHX15, ELAVL1, EMD, FARP1, FRG1, FUS, HNRNPK, HNRNPM, KCNRG, LMNA, LMNB1, LMNB2, NCBP2, NCBP2L, NOL12, NOP53, NPM1,
PABPN1, PCBP2, POLR1F, PRPF3, RALY, RBM14, RBM14-RBM4, RBMX, SAFB, SAFB2, SFPQ, SNIP1, SNW1, SON, SRRM1, SRSF1, SRSF3, SRSF5, SRSF6, SRSF7, SRSF9, TENT4B, TOP1, TOP2B, TRA2A,
TRA2B, U2AF1, VDAC2

Gene set: PMC9627671-EMBJ-41-e110393-s007.xlsx-LMNA-pull-down-name In FIG5A
Study: PMC9627671
